3rd branchial pouch dorsal endoderm
Mus musculus, Alliance of Genome Resources curated wild-type expression

Identifier: EMAPA:16758
Parent terms: part of 3rd branchial pouch endoderm
Aspect: anatomical structure

Genes expressed here (9):
- Ccl21b (C-C motif chemokine ligand 21B (leucine)): (TS19, RNA in situ) PMID:17382312; (TS17, RNA in situ) PMID:17382312
- Pth (parathyroid hormone): (TS19, immunohistochemistry) PMID:17382312; (TS19, RNA in situ) PMID:17382312
- Gcm2 (glial cells missing homolog 2): (TS17, RNA in situ) PMID:17382312; (TS19, RNA in situ) PMID:17382312; 2 more
- Ccl21c: (TS19, RNA in situ) PMID:17382312; (TS17, RNA in situ) PMID:17382312
- Ccl21a (C-C motif chemokine ligand 21 (serine)): (TS19, RNA in situ) PMID:17382312; (TS17, RNA in situ) PMID:17382312
- Nog (noggin): (TS19, knock-in reporter) PMID:17382312; (TS17, knock-in reporter) PMID:17382312; 1 more
- Casr (calcium-sensing receptor): (TS17, RNA in situ) PMID:17382312; (TS18, RNA in situ) PMID:17382312; 1 more
- Tbx1 (T-box 1): (TS17, RNA in situ) PMID:17382312; (TS19, RNA in situ) PMID:17382312
- Sox2 (SRY (sex determining region Y)-box 2): (TS17, RNA in situ) PMID:22087235
